Organism: Homo sapiens
Source: ChEA3 tissue library, heart
Content: genes co-expressed with the factor in samples of this tissue

Co-expressed genes (300):
SLAIN2, PLPBP, SAV1, PCMTD2, AK3, RCOR3, RBM18, OSBPL1A, PPP2R5A, TM2D3, ISCA1, CEBPZOS, RHOQ, PHF10, LYRM1, SAP30L, TMEM50B, CLDND1, RAB12, ANAPC16, RMDN1, IKZF5, NDUFB5, VAPA, PPP2R5C,
YAF2, ATAD1, PABIR1, ANKRD46, MFF, CNBP, PIGP, CBR4, ACAA2, MOCS2, MPC2, ABHD10, RNF146, TOMM70, SNX3, AUH, MMUT, UBE2B, PPP2CA, HADHA, VDAC1, VDAC2, UBQLN2, QRSL1, EIF4E3,
DNAJC21, MKRN2, REEP5, SATB1, CLPX, USP46, NDUFA5, LMBRD1, COA5, CCDC91, PPID, PPP1R3D, KPNA4, TCAIM, SESN1, FAM217B, IGIP, C1orf21, PCCA, RAB4A, DLD, RRAGD, FBXL17, TMEM242, DUSP22,
RIC8B, EIF1B, DLAT, PMPCB, VEZF1, HIBADH, LDAF1, CCNI, COBL, NDUFAF6, PMP22, APPL1, ARL14EP, CLDN12, FBXO3, HIGD1A, UFL1, TTF1, ETFA, CAMTA1, SUCLG2, NIPSNAP2, MED21, NADK2, UBE2D3,
UBE2D1, ARL15, ATG14, PDHA1, TRIM69, TIMMDC1, RAB28, NDUFAF4, MRPS27, SNX1, ATPAF1, SPRYD7, MGST3, CUL4A, HSD17B4, NFS1, EZH1, NKIRAS1, CLYBL, PRKAR1A, CHCHD3, STRADB, NDUFA10, AP3S2, GNPAT,
KCTD9, SYPL1, TPMT, GID4, MYOZ2, DNAJC19, APOOL, RCHY1, PDSS2, UQCRC2, ECI2, POLR2M, KBTBD3, WWP1, STXBP6, CHCHD4, CCSER2, UBL3, ACSS3, SMIM19, UBE2G2, TMEM38B, ANKH, EID1, TSPAN12,
EPN2, AIG1, FMR1, TIMM21, GHITM, PCMT1, BIVM, SNRNP48, SCO1, KIF16B, TARS3, GTF3A, SLC48A1, NAA30, PDHB, DUSP3, SGCB, MTARC2, TAPT1, MMGT1, RBL2, DCTN6, DCAF8, AMIGO1, PTGR2,
NNT, PPTC7, ATP5PB, CISD1, ALKBH1, CS, MRPS35, SCHIP1, TLCD5, UBE2D4, RFK, PRXL2C, MRPL50, RAVER2, HABP4, FASTKD2, ZNF302, MICU2, NEXN, GPAT3, GOT2, MRPS30, PTGR3, NDUFA9, NDUFAF7,
TRMT13, MAP2K5, MPHOSPH8, EGLN1, ZNF271P, TRMT1L, RWDD1, FCHO2, RPF1, ATP5F1A, C2orf68, VPS36, NDUFS1, ARL5A, COX15, ARL8B, ASB8, HADHB, SLC25A40, MLIP, DHX32, TOB2, SMYD2, ACADSB, MLX,
COG5, LYRM2, LAMTOR3, ZMYND11, ADPRH, KLHDC10, BKGD, HSDL2, NDUFB4, CFL2, KLHL7, TSHZ1, NECAB1, LYRM7, EBAG9, IDH3A, TJP2, ERGIC2, GRPEL1, DNAJC15, TMLHE, ADI1, KPNA3, TIGD7, GZF1,
HSPA9, ZFAND6, BZW2, OGA, ABLIM1, SDHA, ZHX2, TSPYL4, RAB6B, MINDY2, FAXDC2, PEX11A, GRK5, PRDX3, NUDT16, RNF11, SLC25A36, CPNE3, RASSF3, SLC41A1, SLC25A46, AS3MT, COPS5, PTER, PARM1,
CHMP3, NDUFA12, TERF2IP, PEX13, TMEM245, TDRD6, TMEM67, TRAK1, PHF2, TTC1, PTCD2, EXOG, FDX1, RETREG1, CHPT1, PSMC6, FXN, CYCS, TRIM52, CLK4, PLEKHF2, EFHD1, GKAP1, HSF2, HCCS

Transcription factor: MXI1 (MAX interactor 1, dimerization protein)
